Organism: Homo sapiens
Source: Harmonizome dataset GeneSigDB Published Gene Signatures
Set type: PubMedID
Association: gene-PubMedID associations by PubMedID of publication reporting gene signature
Measurement: association by data aggregation

Genes (456):
ABCD3, ABLIM1, ACAA2, ACAD11, ACADSB, ACADVL, ACBD4, ACO2, ACOX2, ACSL1, ACSS2, ACTC1, ACTG2, ADAM9, ADRA2A, ADRM1, ADSL, AGXT, AKR1C2, AKR7A2, ALCAM, ALDH3A2, AMFR, ANG, ANK3,
ANKRD27, ANP32E, ANXA7, ANXA9, AP2S1, APH1B, APOD, APPL2, AQP3, ARFRP1, ARHGAP35, ARL2BP, ARPC5, AS3MT, ASAH1, ASF1A, ATOSA, ATOX1, ATP5IF1, ATP5MC1, ATP6V0B, ATP6V1B1, ATP6V1G1, B3GNT5, B4GALT1,
BCAM, BECN1, BEX2, BEX3, BLVRA, BMERB1, BMI1, BMP4, BST2, BTG3, BTN3A3, C11ORF48, C14orf132, C18ORF21, C19orf53, C1orf198, C4B, CA11, CA2, CACYBP, CALU, CAMK2N1, CANX, CAPN12, CBR1,
CCK, CCL18, CCND1, CCNE1, CD59, CDC123, CDC42BPA, CDC42EP4, CDH1, CDH3, CDK2AP1, CDK6, CDKN2D, CEACAM5, CFB, CHGB, CHI3L2, CIB2, CIT, CITED2, CKMT1B, CLIP4, CLN5, CLP1, CNIH4,
CNN3, COL6A3, COLEC12, COMMD4, COPA, COX6C, CP, CPA3, CRABP1, CRABP2, CRAT, CTPS1, CTSH, CUL1, CX3CL1, CXCL1, CYB5A, CYBRD1, CYFIP2, CYP2A7, DDB1, DEGS1, DGUOK, DHRS7B, DIDO1,
DIP2B, DNPH1, DOK4, DSC2, DUSP4, DXO, EBNA1BP2, ECE1, ECHDC1, ECHDC2, EFNB2, EIF4G3, ELF3, ENPP5, ENTPD6, EPB41, EPHX2, EPOR, ERBB2, ESR1, ETFA, EXT2, F11R, F2R, FABP7,
FADD, FAM110A, FAM222B, FBP1, FECH, FGFR4, FJX1, FKBP11, FLNB, FLOT2, FLT1, FMO5, FMOD, FOXA1, FOXA3, FOXC1, FXYD3, FZD1, FZD6, FZD8, GABRP, GALNT10, GALNT3, GARS1, GATA3,
GGH, GLDC, GLUD1, GNPNAT1, GNS, GPI, GPX4, GRB7, GRIA1, GRIA2, GSE1, GSTA4, GSTM2, GSTM3, GSTM4, GSTP1, GSTT1, GTF2H2, GYG1, H1-0, H1-2, H19, H2BC21, HAPSTR1, HCFC1R1,
HEXIM1, HK1, HMGCS2, HOXB5, HOXB6, HSD17B4, HSF2, HSPB8, HSPBP1, ID4, IFI6, IFRD1, IGBP1, IGFBP2, IGFBP5, IGLL1, INPP4B, IPPK, IRS1, ITGB1BP1, ITM2C, ITPRID2, JADE2, JMJD4, KAT6A,
KCNK1, KCTD15, KDELR2, KDELR3, KIT, KL, KLHL42, KRT13, KRT17, KRT5, KRT6A, LAD1, LAMA5, LAPTM4B, LARP6, LGALS9, LIG3, LIPH, LMAN2L, LMO7, LPGAT1, LRBA, LRRFIP1, LTF, LXN,
MAFG, MALAT1, MAP2K4, MAPK3, MAST4, MB, MBOAT2, MCCC2, MCM3, MFGE8, MGRN1, MGST1, MGST2, MKNK2, MLLT11, MMP14, MMP15, MPHOSPH6, MRTFB, MST1, MSX2, MT1X, MTMR6, MTSS1, MUC1,
MX1, MYH9, NAIP, NAT1, NDP, NEK4, NFKBIZ, NLRP2, NME4, NPAS2, NPEPPS, NPNT, NPY1R, NQO1, NRBF2, NRG1, NT5DC2, NUDT15, NUMA1, ODF2, OS9, PAM, PAPSS2, PBX1, PCSK1,
PDCD4, PDGFRA, PDK3, PEA15, PEBP1, PEMT, PIEZO1, PIK3R1, PIP5K1A, PIR, PITPNA, PLAAT4, PLAT, PLK2, PLOD1, PLOD2, PLSCR1, PLXNB1, PNKD, PNPLA4, POLR2F, POLR3E, PON3, POSTN, PPIF,
PPM1H, PPP1R15A, PPP2CB, PPP6C, PRAME, PRDX4, PREP, PRKACB, PRSS23, PSMB10, PTK7, PTMS, PTPRK, PTPRM, PTPRN2, QDPR, RAB11FIP5, RAB14, RAB31, RAB9A, RABEP1, RACK1, RAD52, RALGPS1, RALGPS2,
RANBP6, RAPGEF3, RB1CC1, REEP5, REPS2, RERG, RFC3, RGL2, RGS5, RPL10, RPL27A, RPS23, RPS29, RSF1, S100A1, S100A10, S100A11, S100P, SAT1, SCNN1A, SCRN1, SCUBE2, SDC2, SDHA, SELENBP1,
SEMA3C, SENP3, SERINC1, SERPINH1, SGCE, SHC2, SHROOM3, SIAH2, SLC11A2, SLC16A2, SLC20A1, SLC20A2, SLC39A6, SLC3A2, SLC40A1, SLC44A2, SLC49A3, SLC4A3, SLC5A6, SLC7A6OS, SLC9A7, SLPI, SMAD4, SMARCE1, SMDT1,
SNED1, SORBS2, SPG7, SPTAN1, SQLE, ST3GAL4, STARD3, STAT6, STEAP2, STK24, STK38, STOM, STT3A, STX5, STX7, SVEP1, TAP1, TBPL1, TCEA3, TCEAL1, TCF12, TCN1, TFAP2B, TFAP2C, TFF3,
TFPI2, TGFBR3, THAP11, TLE3, TM9SF2, TMEM268, TMEM65, TMSB10, TNC, TP53BP2, TRIM29, TRPS1, TTYH3, TUSC3, TWF1, UNG, UTP20, VAV3, VCL, VGLL1, WNT5A, WWP1, XBP1, YBX3, YPEL3,
ZDHHC5, ZFP36L2, ZFX, ZNF236, ZNF516, ZNF532

Gene list: 19204204-SupplementaryTable6
Study: PMID:19204204
Link: http://genesigdb.org/genesigdb/signaturedetail.jsp?signatureId=19204204-SupplementaryTable6
